Organism: Rattus norvegicus
Source: Rat Genome Database disease ontology annotations
Evidence codes: ISO sequence orthology

Genes annotated directly (1):
- Kif23 (kinesin family member 23): ISO from OMIM; ISO from ClinVar PMID:17576681

Disease: congenital dyserythropoietic anemia type IIIa
A congenital dyserythropoietic anemia characterized by nonprogressive mild to moderate hemolytic anemia, macrocytosis in the peripheral blood, intravascular hemolysis, and giant multinucleated erythroblasts in the bone marrow and that has material basis in heterozygous mutation in the KIF23 gene on chromosome 15q23.
Identifier: DOID:0111399
Synonyms: anaemia with multinucleated erythroblasts; anemia with multinucleated erythroblasts; CDAN3A; CDA type 3A; hereditary benign erythroreticulosis
Parent terms: is a autosomal dominant disease; is a congenital dyserythropoietic anemia
